Compound: GW843682X
Species: Homo sapiens
Database: Probes & Drugs

Targets (47):
- ALOX5 (arachidonate 5-lipoxygenase): biochemical pActivity 5.0
- ATM (ATM serine/threonine kinase): biochemical pActivity 6.32
- AURKA (aurora kinase A): biochemical pActivity 5.32
- AXL (AXL receptor tyrosine kinase): biochemical pActivity 6.6
- BRSK1 (BR serine/threonine kinase 1): biochemical pActivity 6.6
- CDK2 (cyclin dependent kinase 2): biochemical pActivity 5.12
- CDKL5 (cyclin dependent kinase like 5): inhibitor; biochemical pActivity 5.63
- CLK4 (CDC like kinase 4): biochemical pActivity 6.4
- CSF1R (colony stimulating factor 1 receptor): biochemical pActivity 6.26
- DYRK1A (dual specificity tyrosine phosphorylation regulated kinase 1A): biochemical pActivity 5.3
- EGFR (epidermal growth factor receptor): biochemical pActivity 6.6
- ERBB2 (erb-b2 receptor tyrosine kinase 2): biochemical pActivity 6.0
- FGFR1 (fibroblast growth factor receptor 1): biochemical pActivity 5.4
- FLT1 (fms related receptor tyrosine kinase 1): biochemical pActivity 6.9
- FLT3 (fms related receptor tyrosine kinase 3): biochemical pActivity 7.3
- FLT4 (fms related receptor tyrosine kinase 4): biochemical pActivity 7.02
- GSK3B (glycogen synthase kinase 3 beta): biochemical pActivity 5.7
- ITK (IL2 inducible T cell kinase): biochemical pActivity 6.0
- JAK2 (Janus kinase 2): biochemical pActivity 5.9
- JAK3 (Janus kinase 3): biochemical pActivity 6.7
- KDR (kinase insert domain receptor): biochemical pActivity 6.44
- KIT (KIT proto-oncogene, receptor tyrosine kinase): biochemical pActivity 6.9
- LCK (LCK proto-oncogene, Src family tyrosine kinase): biochemical pActivity 5.7
- LIMK1 (LIM domain kinase 1): biochemical pActivity 5.1
- MAP4K4 (mitogen-activated protein kinase kinase kinase kinase 4): biochemical pActivity 6.6
- MAP4K5 (mitogen-activated protein kinase kinase kinase kinase 5): biochemical pActivity 6.7
- MAPKAPK5 (MAPK activated protein kinase 5): biochemical pActivity 7.2
- MELK (maternal embryonic leucine zipper kinase): biochemical pActivity 6.8
- MTHFD1 (methylenetetrahydrofolate dehydrogenase, cyclohydrolase and formyltetrahydrofolate synthetase 1): inhibitor; biochemical pActivity 5.77
- NEK2 (NIMA related kinase 2): biochemical pActivity 6.3
- NTRK1 (neurotrophic receptor tyrosine kinase 1): biochemical pActivity 6.4
- PDGFRB (platelet derived growth factor receptor beta): biochemical pActivity 6.8
- PLK1 (polo like kinase 1): inhibitor; biochemical pActivity 5.85; cellular pActivity 7.81
- PLK2 (polo like kinase 2): biochemical pActivity 8.42
- PLK3 (polo like kinase 3): biochemical pActivity 8.05; cellular pActivity 8.04
- PLK4 (polo like kinase 4): biochemical pActivity 6.7
- PRKG1 (protein kinase cGMP-dependent 1): biochemical pActivity 6.5
- PRKX (protein kinase cAMP-dependent X-linked catalytic subunit): biochemical pActivity 6.0
- PTK2 (protein tyrosine kinase 2): biochemical pActivity 6.3
- PTK2B (protein tyrosine kinase 2 beta): biochemical pActivity 6.8
- RPS6KA3 (ribosomal protein S6 kinase A3): biochemical pActivity 5.1
- RPS6KA5 (ribosomal protein S6 kinase A5): biochemical pActivity 6.6
- SLK (STE20 like kinase): biochemical pActivity 7.9
- SRC (SRC proto-oncogene, non-receptor tyrosine kinase): biochemical pActivity 5.3
- STK3 (serine/threonine kinase 3): biochemical pActivity 6.7
- TSSK1B (testis specific serine kinase 1B): biochemical pActivity 6.7
- TSSK2 (testis specific serine kinase 2): biochemical pActivity 7.2
